Cell type: Choroid plexus cell, Cortex
Species: Homo sapiens
Database: CellMarker 2.0
Papers: Human ALS/FTD brain organoid slice cultures display distinct early astrocyte and targetable neuronal pathology. Nature neuroscience 2021 (PMID 34675437)
Tissue: Cortex
Condition: normal

Marker genes (1):
- TTR (transthyretin): experiment (PMID 34675437)
